Set: Lethal osteosclerotic bone dysplasia ORPHA:1832
Species: Homo sapiens
Database: Enrichr library Orphanet Augmented 2021
Set type: genes associated with a disease
Resource: http://www.orphadata.org/

Genes (101):
- COL4A2 (collagen type IV alpha 2 chain)
- DOCK1 (dedicator of cytokinesis 1)
- ZNF503 (zinc finger protein 503)
- HTRA1 (HtrA serine peptidase 1)
- SASH1 (SAM and SH3 domain containing 1)
- MRAS (muscle RAS oncogene homolog)
- WLS (Wnt ligand secretion mediator)
- GAS2L1 (growth arrest specific 2 like 1)
- ARHGEF11 (Rho guanine nucleotide exchange factor 11)
- SRPX (sushi repeat containing protein X-linked)
- SELENON (selenoprotein N)
- PLXNB2 (plexin B2)
- IQSEC2 (IQ motif and Sec7 domain ArfGEF 2)
- GAS6 (growth arrest specific 6)
- COL6A1 (collagen type VI alpha 1 chain)
- TGFBI (transforming growth factor beta induced)
- LRP1 (LDL receptor related protein 1)
- SH3PXD2B (SH3 and PX domains 2B)
- SORBS3 (sorbin and SH3 domain containing 3)
- ZBTB47 (zinc finger and BTB domain containing 47)
- ARHGEF10L (Rho guanine nucleotide exchange factor 10 like)
- ITGB5 (integrin subunit beta 5)
- FKBP9 (FKBP prolyl isomerase 9)
- PVR (PVR cell adhesion molecule)
- PMP22 (peripheral myelin protein 22)
- NIBAN2 (niban apoptosis regulator 2)
- TNS3 (tensin 3)
- COL6A2 (collagen type VI alpha 2 chain)
- CD276 (CD276 molecule)
- MMP14 (matrix metallopeptidase 14)
- NECTIN2 (nectin cell adhesion molecule 2)
- PLD3 (phospholipase D family member 3)
- CDC42EP4 (CDC42 effector protein 4)
- RAB3IL1 (RAB3A interacting protein like 1)
- FZD1 (frizzled class receptor 1)
- APP (amyloid beta precursor protein)
- MYOF (myoferlin)
- BOK (BCL2 family apoptosis regulator BOK)
- IL13RA1 (interleukin 13 receptor subunit alpha 1)
- ADGRA2 (adhesion G protein-coupled receptor A2)
- SHISA4 (shisa family member 4)
- OLFML2B (olfactomedin like 2B)
- SCARB2 (scavenger receptor class B member 2)
- ATOH8 (atonal bHLH transcription factor 8)
- PLXND1 (plexin D1)
- PXDC1 (PX domain containing 1)
- LPAR1 (lysophosphatidic acid receptor 1)
- RTL8B (retrotransposon Gag like 8B)
- PDGFC (platelet derived growth factor C)
- CUEDC1 (CUE domain containing 1)
- ARHGEF17 (Rho guanine nucleotide exchange factor 17)
- TTYH3 (tweety family member 3)
- CYFIP1 (cytoplasmic FMR1 interacting protein 1)
- CST3 (cystatin C)
- COL4A1 (collagen type IV alpha 1 chain)
- SDC2 (syndecan 2)
- TIMP2 (TIMP metallopeptidase inhibitor 2)
- FAM20C (FAM20C golgi associated secretory pathway kinase)
- RUSC2 (RUN and SH3 domain containing 2)
- PLOD1 (procollagen-lysine,2-oxoglutarate 5-dioxygenase 1)
- CTSL (cathepsin L)
- LYNX1 (Ly6/neurotoxin 1)
- RIN2 (Ras and Rab interactor 2)
- CDC42BPB (CDC42 binding protein kinase beta)
- BMP1 (bone morphogenetic protein 1)
- MRC2 (mannose receptor C-type 2)
- CSPG4 (chondroitin sulfate proteoglycan 4)
- ARHGEF40 (Rho guanine nucleotide exchange factor 40)
- SDC3 (syndecan 3)
- BACE1 (beta-secretase 1)
- SORCS2 (sortilin related VPS10 domain containing receptor 2)
- NACC2 (NACC family member 2)
- CKAP4 (cytoskeleton associated protein 4)
- SYDE1 (synapse defective Rho GTPase activating protein 1)
- OLFML3 (olfactomedin like 3)
- SIRPA (signal regulatory protein alpha)
- GAA (alpha glucosidase)
- ACOX2 (acyl-CoA oxidase 2)
- ZDHHC1 (zDHHC palmitoyltransferase 1)
- APLP2 (amyloid beta precursor like protein 2)
- CDC42EP1 (CDC42 effector protein 1)
- HOMER3 (homer scaffold protein 3)
- SNX33 (sorting nexin 33)
- WDFY3 (WD repeat and FYVE domain containing 3)
- TBC1D16 (TBC1 domain family member 16)
- THBS2 (thrombospondin 2)
- TSPAN4 (tetraspanin 4)
- ZNF358 (zinc finger protein 358)
- CTIF (cap binding complex dependent translation initiation factor)
- TIMP3 (TIMP metallopeptidase inhibitor 3)
- DAGLA (diacylglycerol lipase alpha)
- GPC1 (glypican 1)
- LRP3 (LDL receptor related protein 3)
- MMP2 (matrix metallopeptidase 2)
- PCDHGC3 (protocadherin gamma subfamily C, 3)
- NDST1 (N-deacetylase and N-sulfotransferase 1)
- LAMB2 (laminin subunit beta 2)
- GSN (gelsolin)
- CTSB (cathepsin B)
- ZCCHC24 (zinc finger CCHC-type containing 24)
- SH3BP4 (SH3 domain binding protein 4)
